GO term: regulatory region RNA binding
Species: Bos taurus
Database: Gene Ontology annotations
Description: Binding to a RNA region that regulates a nucleic acid-based process. Such processes include transcription, DNA replication, and DNA repair.
Identifier: GO:0001069
Parent terms: is a transcription regulatory region nucleic acid binding; is a RNA binding
Aspect: molecular function
Evidence codes: IEA electronic annotation

Genes annotated directly (1):
- DHX9 (DExH-box helicase 9): enables, IEA
